# brain commissure

Organism: Drosophila melanogaster
Source: FlyBase phenotype annotations (phenotypic class, or the anatomical structure affected)

Any symmetrical commissure (FBbt:00005103) that is part of some brain (FBbt:00005095).

Genes whose perturbation gives this phenotype (1):
- hbn (homeobrain): hbn<4028> (absent, embryonic stage) PMID:33993980; hbn<15227> (absent, embryonic stage) PMID:33993980

Further genes annotated to more specific terms (9):
- comm (commissureless)
- Dr (Drop)
- exd (extradenticle)
- lab (labial)
- lz (lozenge)
- robo2 (roundabout 2)
- ttk (tramtrack)
- vvl (ventral veins lacking)
- Wnt5 (Wnt oncogene analog 5)

Identifier: FBbt:00049996
Parent terms: is a symmetrical commissure; part of brain
Child terms with annotated genes: tritocerebral commissure (3); embryonic/larval tritocerebral commissure (4); antennal lobe commissure (3)
